MMP1 (Homo sapiens): relations recorded in MSigDB transcription factor motif sets

MMP1 has its expression controlled by AHR [PMID 15075337]; BACH1; BACH2; EBF2; EGR1; EGR2; EGR3; EGR4; ETS1 [PMID 8754832, 16569638]; ETV4; JUN [PMID 2169351, 2169352, 2169353, 8366145, 8754832, 8837781 and 6 more]; LEF1; MAZ; OR5I1; PBX1; POU2F1; SOX9; SP1; SPZ1; TEAD1.